Lobule II
Mus musculus, Enrichr library Allen Brain Atlas

Set type: genes expressed above or below the brain average in a brain structure
Resource: http://www.brain-map.org/

Up-regulated or higher (301):
A2m, Abcd3, Ablim1, Acot2, Acsbg1, Adgrg6, Aff1, Ak7, Alpk2, Als2, Dao, Aph1b, Appl2, Aqp4, Arap1, Arhgap31, Arhgap5, Armc2, Asph, Astn2, Atp2a3, Atxn7l1, B3galnt2, B3gnt5, Bhlhe23,
Bmp1, Btg1, C15ORF26, C1ORF189, C1ORF192, C1ORF21, C20ORF96, C2ORF54, C2ORF81, C3ORF58, C6ORF118, C9ORF117, Ca9, Calhm2, Capsl, Card6, Casq2, Catsper1, Cbln1, Cbln3, Ccdc17, Ccdc180, Ccdc28b, Ccdc78, Ccl1,
Ccl28, Cdc42bpa, Cdc42ep4, Cdh15, Cdhr4, Ceacam1, Cep295nl, Cep72, Cep76, Chd7, Chml, Chn2, Chst8, Col18a1, Corin, Coro2b, Creg1, Crhr1, Crip3, Csrp2, Cxcl14, Cxcr1, Cyth3, Dbi, Dcaf6,
Dcdc5, Ddx3y, Cr2, Dlec1, Dll4, Dnajc3, Dnali1, Dnhd1, Drc11, Dusp10, Dytn, Ebf2, Efhb, En2, Enkur, Erc1, Exph5, Fam107a, Fam107b, Fam117a, Fam78b, Fem1c, Ffar2, Fgd3, Fgf7,
Fnip2, Foxa2, Foxj1, Foxk2, Foxp4, Frmpd2, Fshr, Gdf10, Gjd4, Gng13, Gpr180, Gpr55, Gpr63, Gprc5c, Gria4, Grid2, Grin2c, Grm1, Grm4, Hbegf, Heatr5a, Heca, Hepacam, Hes3, Hif3a,
Hipk2, Hk2, Homer3, Hopx, Hsd11b1, Htr1b, Hunk, Dap, Icmt, Ift70b, Il16, Itga3, Itga8, Itgb1bp1, Itpripl2, Kcng2, Kdm2b, KIAA1377, Kit, Kitl, Klk4, Krt84, Lcat, Lfng, Lgi4,
Lgr4, Lhpp, Lhx1, LOC100507656, Lrch1, Lrig1, Lrrc23, Lrrc36, Lrrc43, Lrrc46, Ltbp2, Mapk15, Metrn, Mex3c, Mis18bp1, Mmp24, Mos, Mpeg1, Mpzl1, Mrgprg, Mrpl9, Mtus1, Myo7a, Myorg, Naa16,
Nat8b-ps, Nek11, Neurod1, Nexn, Nfkbil1, Nkain4, Nlrp12, Npas3, Nrg3, Ntn1, Nwd1, Odad1, Odf2, Opn3, Or10s1, Or9a2, Pappa2, Paqr6, Pax6, Pcp2, Pcsk6, Pdcl, Pde5a, Pdp2, Pepd,
Pex13, Phc2, Pigc, Pitpnm1, Pkp3, Pltp, Plxdc1, Polr3k, Prag1, Prdm16, Prex2, Prkg1, Prkg2, Prpf38b, Psd2, Ptch1, Ptger1, Ptpn13, Ptprm, Ptprr, Ptprz1, Pygl, Rag2, Rarres2, Rassf9,
Rdh11, Reln, Rfx4, Rhcg, Rnf19b, Rnh1, Rtp2, S100a13, Saxo4, Sec31b, Selenon, Slain2, Slc16a9, Slc1a6, Slc20a2, Slc22a4, Slc25a18, Slc2a1, Slc35c1, Slc35d2, Slc41a3, Slc4a4, Slc9a3, Smad9, Snrk,
Spag16, Spag8, Spata18, Spint1, Spry3, Srl, Stk17b, Stk36, Styxl2, Syne1, Taf9b, Tekt1, Tex261, Tfcp2l1, Them4, Timp4, Tjp2, Tm4sf1, Tmem204, Tmem212, Tmem41a, Tmem47, Tnfsf8, Tph2, Trim40,
Trpc3, Tst, Ttc12, Ttc16, Ttc21a, Ttll10, Ttll5, Ttll8, Ttll9, Uap1l1, Ubxn10, Vim, Vwa3a, Wdpcp, Wdr38, Wdr54, Wiz, Wnt3, Zbtb46, Zdhhc14, Zfp219, Zic1, Zic2, Zkscan14, ZNF780B,
ZNF799

Down-regulated or lower (300):
Fam171b, Eipr1, Vps37c, L2hgdh, Pdxp, Terf1, Mybbp1a, Wdr91, Swi5, Csk, Pcyox1, Lancl2, Tceal9, Eefsec, Phf23, Xpo7, Gal3st1, Klhdc8a, Nt5dc2, Tuba1b, Kifc1, Aurka, Unc45a, Tbc1d14, Hgfac,
Lingo1, Exosc5, Sfxn2, Rsph6a, Cwf19l1, Entpd7, Tbcb, Slc22a17, Bspry, Nsun2, Rbm19, Mageb16, Mcee, Ppfia3, Zfpl1, Pole3, Myh4, Acbd6, Nle1, Gstm3, Crem, Vta1, Aldh3a1, Pfdn1, Rin2,
Omg, Ccnc, Enah, Atxn7l3b, Pou2f2, Ppip5k2, Akap1, Glis2, Ap2s1, Tsc22d1, Dync1h1, Mbl2, Sh3bp1, Bax, Eif6, Sdhaf2, Mettl14, Galns, Aco1, Tdrd3, Sirt3, Plekha1, Thbs3, Tor1aip2, Ralbp1,
Prickle2, Apc, Homer2, Carhsp1, Hook2, Arhgdia, C11ORF24, Tcl1, G3bp2, Vill, Slc12a9, Myh11, Ccs, Efhd2, Fgl1, Mgst1, Tnpo3, Grin2b, Ddi2, Rps28, Grpr, Slc1a1, Amacr, Rab27b, Gkn1,
Gart, N4bp2l1, Ascc2, F2, UGT1A3, Heatr1, Rps15, Aspdh, Nudt9, Nudt15, Bend5, Pkn1, Arl5a, Clec4a2, Ube2v1, Phka2, Eid3, Npas4, Nmt2, Csnk1e, OR8H1, Atg4a, Fbxo45, Bcl2l2, Tyk2,
Dnajc13, Pak3, Fam98c, Hsd17b13, Ap4b1, Cbr1, Ebp, Cd5, Slf1, Poc1a, Tipin, Stxbp6, Pafah1b2, Fbxo32, Ccdc136, Mrpl14, Zfp366, Sart3, Ddhd1, Rbck1, Bhlha15, Camta1, Dus1l, Il18bp, Il27,
Carm1, Rexo2, Ppm1e, Pip, Ndufs6, Olah, Dnajc21, Castor1, Gga2, Myl6b, Fbxo2, Abcd1, Lig1, Angel2, Add2, Fam110a, Pgm2, Skp1, Nol12, Gabra3, Fscn2, Prr5, Smurf1, Fbrs, Nol3,
Leprot, Mfap2, Get3, Gabrb3, Naca, Ndn, Rnaseh2b, Clta, Ulk3, Eif4ebp2, Slc9a1, Adat1, Tor1b, Mtmr6, Cxcl17, Tgfbrap1, Map3k11, Htr2a, Ptf1a, Pip4p1, Nr4a2, Grhpr, Btrc, Ap2m1, Arhgap24,
Bin1, Dnajc8, Hdac5, Sec61a2, Polr3f, Tmem125, Zswim6, Bid, Dbnl, Psma7, Hars2, Pla2g15, Nxnl1, Wdr47, Arpc1a, Rhob, Slc25a12, Nudt1, Ugp2, Rgs7, Pcgf6, Flywch1, Dhrs1, Lmo7, Ezh1,
Rfc4, Rsad1, Csnk1g2, Entpd1, Pllp, Kash5, Sgk2, Ccdc22, Ep400, Ctnnbip1, Pfdn2, Tex28, Eif3a, Dhcr7, Nucb2, Upp2, C19ORF24, Insyn2a, Imp3, Ttc3, Klhl21, Tmem242, Trh, Atl1, Fuca2,
Septin14, C10ORF35, Pcdha7, Cryz, Zfyve1, Gmfb, Amotl1, Brd8, Ccdc82, Gabrg3, Usp37, Ankrd11, Rpl13a, Sorcs2, F10, Galnt11, Rimbp2, KIAA0895, C1ORF54, St7, Lta4h, Yipf4, Wdr12, Dok3, Dkk2,
Rab27a, Rcc1, Lime1, Bpgm, C14ORF39, Atg16l2, Arhgef1, Riok2, Pde6a, Rccd1, Asphd2, Derl2, Aldh1b1, Necab2, Stmn4, Sh3bp5l, C1ORF123, Pfn2, Hes5, Nars2, Erlin1, Syn1, Sumo1, Slc30a9, Guk1
